Organism: Homo sapiens
Source: ChEA3 tissue library, adipose
Content: genes co-expressed with the factor in samples of this tissue

Co-expressed genes (300):
TEPSIN, RIPOR1, CROCC, NCK2, CRAMP1, PPP1R35, AP1G2, NEURL4, GRAMD1A, NRN1L, DENND6B, MTA1, ZSWIM8, JAG2, YPEL3, SLX1A, LZTS2, ARHGEF25, RUSC1, SLC25A29, CROCCP2, SGSM2, TNFRSF14, DGCR8, TAF1C,
MYO15B, RP11-309L24.4, GIGYF1, KCP, RP11-274B21.3, ARHGEF1, CAMTA2, SNRNP70, ARHGAP33, TEN1-CDK3, RP11-274B21.12, SH2B1, BAHCC1, CPSF1, PRPF31, RASL10A, CFAP410, AGAP6, H1-10, TUBGCP6, ENGASE, HDAC10, RASA4B, ING5, PPP1R9B,
HMCN2, ZBTB46, EML3, LINC02881, MROH1, AP000347.4, MAP3K11, ZNF205, TSC2, TEX14BP, POMT1, PICK1, MAPK8IP3, RP11-106M3.2, RNF166, SH3GLB2, NPEPL1, INPP5E, RHOT2, AKAP17A, CCM2L, WDTC1, VASH1, DCAF15, RHPN1,
TCIRG1, SPNS1, HGS, ZMIZ2, CDK10, ZBTB45, CELF6, E2F4, CLCN7, GSDMD, CRIP2, GFOD3P, LENG8, OGFOD2, KCTD13, CCDC183, NUMA1, FHIP2B, EXD3, SLCO4A1, SLC9A3, DEF8, TNK2, NAA60, MSH5-SAPCD1,
VPS52, TIE1, CHRD, SCNN1D, KCNQ1, GPR146, SORBS3, MAN2C1, SIN3B, TYK2, GRK2, FIGNL2, CSPG4, ARRDC1, JMJD8, MAP3K6, SUN2, CAPN3, ARHGAP4, RAB1B, ZNF276, KIFC2, CSPG4P13, PELP1, MED15,
INF2, SIX5, DGKD, NRG2, MBD6, CDK3, E4F1, PINK1, TMEM265, NPDC1, WDR81, RNF126, LMNTD2, RP11-574K11.31, C20orf204, GPS2, LRCH4, TBC1D17, EGFL7, COL18A1, SAPCD1, HCG4P7, WASH6P, AC255361.1, ANO1,
EHMT2, PNPLA7, NPIPA1, LZTR1, RAB43, TMEM259, STARD3, SMTN, IFFO1, CEP131, ADAD2, PXN, EDC4, CPLX1, NOL12, DCST1, SELENON, UCKL1, DAGLA, BCAM, GRTP1, RP11-949J7.8, MNT, KANK3, VPS37B,
AGAP10P, PNKP, WDR24, CORO7, CLASRP, TRIP10, SULT1A3, PKN3, NOXA1, RPS6KB2, PLA2G15, LMOD1, ARMH1, TMEM102, NOS3, ASMTL, GPR162, HLA-J, INO80E, VPS51, SCARF1, RAB40B, PTPRVP, EXOC3L2, FLYWCH1,
BMP8A, TMC6, TRMT1, PHF24, ALKBH6, BAHD1, GAK, HIP1R, ATXN2L, ZSCAN18, RP11-434D12.1, SRRT, AGAP4, SH3TC1, GJA5, SPSB3, NUP210P3, WASH2P, PIK3R6, HSF4, MZF1, NUCB1, NEIL1, PCBP1, RTEL1-TNFRSF6B,
GBGT1, PACS2, NISCH, ULK1, LAMA5, TBCD, PPP1R12C, TRIOBP, ARMC5, SDHAP1, DNM2, SIPA1, GRIFIN, TMEM256-PLSCR3, TAOK2, DCHS1, RP11-551L14.8, RP11-403P17.5, SLC12A7, WDR90, CNTN4, TRIM47, EXOC3, TP53I13, GS1-259H13.13,
INTS11, LMF2, TMEM191A, PCBP2, LGI4, TRIL, PNPLA2, PKD1L3, SIGLEC16, CENPT, IRF3, GPAA1P1, FAM193B, CXXC1, PRR14, R3HDM2, SLC68A1, SMIM10L2A, ZBTB32, CHTF18, MTMR9LP, TMEM191B, MINK1, FAM238A, SLX4,
RAB3IL1, ATP13A2, TINAGL1, ZDHHC8, PYY2, MCOLN1, LRCOL1, XRCC3, RFPL3S, OS9, LILRB5, MIB2, HDAC7, RP11-475I24.9, TSPEAR, ZNF341, ASRGL1, ABHD17A, AC245100.1, GAPDHS, PRPH, LIMS2, ZFP92, RP11-248C1.3, AKAP8L

Transcription factor: ZNF316 (zinc finger protein 316)
